# deacetylase activity

Organism: Xenopus tropicalis
Source: Gene Ontology annotations
Aspect: molecular function
Evidence codes: IBA biological aspect of ancestor; IEA electronic annotation

Catalysis of the hydrolysis of an acetyl group from a substrate molecule.

Genes annotated directly (3):
- ydjc (YdjC chitooligosaccharide deacetylase homolog): enables, IBA
- hdac10 (histone deacetylase 10): enables, IBA
- hdac6 (histone deacetylase 6): enables, IBA

Genes annotated directly: enables, IEA; IBA (4):
- ndst1 (N-deacetylase/N-sulfotransferase (heparan glucosaminyl) 1)
- ndst2 (N-deacetylase/N-sulfotransferase (heparan glucosaminyl) 2)
- ndst3 (N-deacetylase/N-sulfotransferase (heparan glucosaminyl) 3)
- ndst4 (N-deacetylase/N-sulfotransferase (heparan glucosaminyl) 4)

Further genes annotated to more specific terms (19):
- adprs (ADP-ribosylserine hydrolase)
- amdhd2 (amidohydrolase domain containing 2)
- hdac1 (histone deacetylase 1)
- hdac11 (histone deacetylase 11)
- hdac2 (histone deacetylase 2)
- hdac3 (histone deacetylase 3)
- hdac4 (histone deacetylase 4)
- hdac5 (histone deacetylase 5)
- hdac7 (histone deacetylase 7)
- hdac8 (histone deacetylase 8)
- hdac9 (histone deacetylase 9)
- pigl (phosphatidylinositol glycan anchor biosynthesis class L)
- sirt1 (sirtuin 1)
- sirt2 (sirtuin 2)
- sirt3 (sirtuin 3)
- sirt3.2 (sirtuin (silent mating type information regulation 2 homolog) 3, gene 2)
- sirt4 (sirtuin 4)
- sirt6 (sirtuin 6)
- sirt7 (sirtuin 7)

Identifier: GO:0019213
Parent terms: is a deacylase activity
Child terms with annotated genes: N-acetylglucosaminylphosphatidylinositol deacetylase activity (1); N-acetylglucosamine-6-phosphate deacetylase activity (1); protein lysine deacetylase activity (18); O-acetyl-ADP-ribose deacetylase activity (1); heparan sulfate N-deacetylase activity (1)
